# Heterotaxy Syndrom

Organism: Homo sapiens
Source: Harmonizome dataset DisGeNET Gene-Disease Associations
Set type: disease
Association: gene-disease associations curated from genetic association studies
Measurement: genetic association by data aggregation from genome-wide association and other genetic association studies

Genes (39):
CC2D2A, IFT74, EVC2, MMP21, RFX3, PCSK5, FOXH1, BICC1, CFAP53, TBC1D32, TMEM67, CIROZ, ACVR2B, DEMA1, DNAH5, CRELD1, CCDC39, CFC1B, KCNE1, MEGF8, CERS1, CFC1, DNAAF3, NODAL, AP1B1,
ODAD2, LEFTY2, DRC1, CPLANE2, ZIC3, SHROOM3, DNAI1, GDF1, WDR62, DNAH11, CRIPTO, SLIT2, CEP290, ANKS6

Link: https://www.disgenet.org/browser/0/1/0/C1853444
